Organism: Homo sapiens
Source: DoRothEA, low-confidence levels D and E
Confidence scale: A (highest, curated) to E (lowest, predicted from motifs or co-expression)

Confidence E, positive mode of regulation (753):
AATF, ABL1, ABR, ACAP3, ACCS, ACOT7, ACRBP, ACTN1, ACVR1B, ACY1, ADAM11, ADAM19, ADAP1, ADAP2, ADCY10, ADGRE2, ADGRE5, ADGRG7, ADGRL1, AGAP1, AGO2, AGPAT3, AGTRAP, AKAP1, AKAP13,
AKAP8, AKT1, AKT2, ALDH2, ALDH4A1, ALLC, ALOX15, AMOTL2, AMPD2, ANAPC4, ANGEL1, ANKLE2, ANKRD11, ANKRD24, ANKRD52, ANKS1A, AOX1, AP3D1, AQP1, AQP10, AQP3, AQP6, ARHGAP17, ARHGAP26, ARHGAP45,
ARHGEF11, ARHGEF17, ARIH2, ARK2C, ASAH1, ASAP3, ASB1, ASPSCR1, ASXL1, ATN1, ATP11A, ATP2A2, ATP5F1C, ATP5PO, ATP6V1A, ATP6V1B2, ATP8B2, ATP9A, ATXN1, ATXN2L, AVPR2, AXIN1, BAHCC1, BAHD1, BAZ2A,
BCAR1, BCL2L10, BCL6, BCR, BLCAP, BLTP2, BLVRB, BMP1, BMP6, BORA, BRD4, BRMS1, BTNL9, C14orf93, C1QB, C1QBP, C2CD2, C2CD2L, C8orf74, CACNA1B, CACNA1H, CAMSAP3, CAMTA2, CARHSP1, CARM1,
CARS2, CBLL2, CBX2, CBX6, CC2D1A, CCDC169, CCDC169-SOHLH2, CCDC185, CCDC40, CCDC57, CCDC71L, CCDC85C, CCDC9, CCK, CD99L2, CDC23, CDH15, CDK5R1, CDK6, CDK9, CDKAL1, CDV3, CEACAM19, CECR2, CEP170B,
CERK, CFAP43, CFLAR, CFTR, CGREF1, CHCT1, CHD7, CHDH, CHMP5, CHMP7, CHRNA2, CHRNA7, CHRNE, CHST9, CIC, CIDEC, CISD1, CKS1B, CLEC17A, CLHC1, CLIP3, CLN6, CLPTM1L, CNPY1, CNTNAP1,
COBLL1, COLGALT1, COMMD1, COQ3, COQ8A, CORO1C, COXFA4L2, CRACR2A, CREB5, CRMP1, CRTC1, CRTC2, CRTC3, CRYBB1, CSF2RA, CSNK1D, CST7, CTDSP2, CTIF, CUL4A, CYB5D1, CYBC1, CYRIB, DAB2IP, DBN1,
DCHS1, DCTN3, DDX23, DDX3Y, DDX42, DEDD, DEFB116, DENND1A, DENND4B, DENND5A, DGKB, DGKD, DIPK2B, DLG5, DLGAP4, DMKN, DMRT2, DMTN, DNAAF10, DNAH17, DNAH3, DOC2B, DOT1L, DPH1, DPM2,
DTNA, DVL3, DYRK1B, E2F3, E2F7, ECE1, ECPAS, EDC4, EHBP1L1, EHMT1, EIF3E, ELK1, ELL, ELP4, EMC3, EMILIN1, EML2, EP400, EPB42, ERF, ERG, ERI1, ERLN, ESPN, ETFRF1,
ETV6, EXOC3, EXOSC3, EXTL3, FAAP20, FABP3, FAM120B, FAM162A, FAM168B, FAM182B, FAM219A, FAM53C, FAXC, FBXO31, FGF13, FHIP2B, FHOD3, FKBP11, FKRP, FLII, FLOT1, FLOT2, FNBP1, FOXK1, FOXN1,
FRMD8, FSIP2, FUNDC1, FURIN, FUT3, GABRB3, GAK, GAL3ST1, GALNT15, GATAD2A, GCN1, GCNT2, GCSAML, GJA3, GLIS2, GMEB2, GMPPA, GNA12, GNB3, GOLGA3, GPAT4, GPI, GPR101, GPR107, GRAMD1A,
GRB10, GRINA, GRK4, GRM7, GSE1, GTF2IRD1, GTF3A, GTPBP1, H6PD, HAMP, HAS2, HCN1, HDAC4, HDAC6, HDAC7, HERC2, HES2, HGS, HHEX, HIC1, HKDC1, HLA-G, HMGCL, HMGXB3, HNRNPA1,
HOMER3, HPCAL1, HPD, HPS5, HPSE, HSFX2, HSPG2, ICAM5, IFFO2, IFRD2, IGF1R, IL12RB1, IL13, IL18BP, IL4R, IL6R, ILF3, INPP5B, INPPL1, INTS3, IQCE, IQSEC1, IRAG2, IRF2BPL, ISOC2,
ITFG1, ITGB2, IZUMO2, JAK3, KANK1, KCNIP4, KCNJ12, KCTD1, KCTD15, KDM2A, KDM5C, KHNYN, KHSRP, KIAA0513, KIAA0930, KIAA1614, KIF26A, KIF7, KIRREL1, KLF11, KLHL36, KMT2B, KMT2D, KPRP, KRI1,
KRTAP19-4, LDB3, LEPROTL1, LGI4, LINC02693, LINC03041, LNX1, LPAR5, LPIN1, LRG1, LRP10, LRRC23, LRRC47, LRRC56, LRRK2, LSM11, LTBR, LTO1, LY6H, LY9, LYPD1, LZTS2, MACF1, MACROH2A1, MAD1L1,
MAFG, MAML1, MAN2A2, MAP2K7, MAP3K14, MAP3K3, MAP7D2, MAP9, MAPKAPK3, MAPRE3, MARS2, MAST2, MCM3AP, MDH1, MECP2, MED12, MED15, MED22, MET, METTL22, METTL25B, MFHAS1, MGRN1, MIA2, MICAL2,
MICU1, MIEF2, MIER2, MKNK1, MLLT1, MLLT6, MMEL1, MNT, MPC1, MPHOSPH8, MPRIP, MREG, MRPL58, MRPS28, MRTFA, MTX2, MVB12B, MYL12B, MYMK, MYO9B, MYOM3, MYRF, NAA38, NACC2, NADK,
NBEAL2, NCKAP5L, NCLN, NCOR2, NDE1, NDUFAF7, NDUFS4, NFATC4, NFE2L3, NFIX, NLGN2, NMT2, NOD1, NOM1, NOP14, NOP2, NOPCHAP1, NPBWR2, NPHP4, NR1I2, NR2F2, NR5A1, NUP188, OBP2A, OC90,
ODC1, OR5AU1, OR5T1, OSBPL5, OSR2, OSTF1, OTUD5, P3H2, P4HTM, PACSIN1, PADI4, PARVA, PC, PCSK7, PDCD11, PDZRN3, PECAM1, PELI3, PER1, PEX26, PEX5, PEX5L, PEX7, PGBD1, PGM2,
PHC2, PHF12, PHF21A, PHLPP2, PI4KA, PITPNM2, PITRM1, PKD1, PLB1, PLEKHA5, PLEKHM2, PLEKHO1, PLET1, PLIN3, PLPPR2, POFUT2, POLE4, POLH, POLR3K, PPDPFL, PPIH, PPIL2, PPP1R12B, PPP1R12C, PPP1R18,
PPP1R1B, PPP2R2C, PPP2R3B, PPRC1, PPY, PQBP1, PRDM11, PRELID3A, PRICKLE3, PRKAB1, PRR4, PRRC2A, PRRC2B, PRXL2C, PSMB2, PSMD10, PTPN23, PWP2, PXN, QSER1, QSOX2, RAB11A, RAB11FIP3, RAB11FIP5, RAB27A,
RAD9A, RADIL, RAI1, RALGDS, RAP1GAP2, RAPGEF1, RBFOX1, RBM38, RBPMS, RBX1, RERE, RETREG1, REV3L, RGS3, RHBDF1, RHOXF2B, RIN3, RIPK1, RITA1, RNF207, RNF212, RNF216, RNF223, RNF4, RPL34,
RSPH1, RTN4, RUFY2, RUSC2, SACK1F, SACS, SAMD4B, SARM1, SAXO1, SBF1, SBNO2, SC5D, SCMH1, SDC3, SEC13, SEC14L1, SEC16A, SEC24D, SEL1L2, SELENON, SEMA3B, SEMA3D, SEMA4B, SEMA4C, SEMA5B,
SENP1, SENP7, SERPINA2, SERPINB1, SERPINE2, SERPINI1, SETD1B, SF1, SGSH, SH3BP5, SH3PXD2B, SHC1, SIAE, SIK3, SLC12A4, SLC24A4, SLC25A22, SLC25A37, SLC26A11, SLC30A6, SLC39A1, SLC41A1, SLC48A1, SLC49A3, SLC6A16,
SLC6A9, SLC7A8, SLC8B1, SLC9A8, SLCO5A1, SLFN14, SMARCC1, SMG5, SMTN, SNAI1, SNAI3, SNRNP25, SOD2, SON, SORBS3, SOS1, SPAG11A, SPATS2L, SPTBN4, SRCAP, SRI, SRXN1, SSH1, SSTR5, ST6GALNAC6,
STAT5A, STAT5B, STK26, STK31, STN1, STOML3, STT3A, SUB1, SUGP1, SULF2, SULT4A1, SUPT5H, SURF6, SYBU, SYNCRIP, SYNJ2, TACC2, TACR2, TAF4B, TANGO2, TAX1BP3, TBC1D13, TBC1D16, TBC1D26, TBC1D28,
TBC1D2B, TBC1D3F, TBC1D3H, TBC1D3L, TBCB, TBCEL, TBL1X, TEAD2, TEAD3, TEF, TEKTIP1, TEP1, TEX101, TFE3, TFEB, TGM2, THOC5, TJP1, TKTL1, TLE2, TLE3, TLN1, TMCO4, TMED8, TMEM150A,
TMEM204, TMEM222, TMEM254, TMEM91, TMPRSS3, TNFRSF8, TNFSF14, TNFSF18, TNIP1, TNPO2, TNRC18, TNS2, TOP3A, TP73, TPBGL, TPSAB1, TPSB2, TRAF7, TRIM39, TRIM44, TRIO, TRMT61A, TRMU, TRPM2, TRRAP,
TSC22D1, TSHZ3, TSR1, TTF2, TUBA8, TVP23B, TYRP1, UBE2E3, UBE2G2, UBR4, UBR5, UCP3, UGT8, ULK1, UPF1, URI1, USP22, USP36, USP49, USP6, UVRAG, VPS16, VWA1, WBP1L, WBP2,
WDR90, WFDC1, WFDC8, WIZ, XPO6, ZBED11, ZBED4, ZBTB47, ZBTB7A, ZC3H18, ZCCHC14, ZCCHC24, ZFYVE27, ZIK1, ZMYND11, ZNF106, ZNF146, ZNF185, ZNF236, ZNF239, ZNF296, ZNF331, ZNF565, ZNF593, ZNF598,
ZNF696, ZNF853, ZNFX1

Transcription factor: MLXIP (MLX interacting protein)
